# KIRREL

Organism: Homo sapiens
Source: Enrichr library BioPlex 2017
Set type: proteins that physically interact with the named protein or belong to its complex
Resource: http://bioplex.hms.harvard.edu/

Genes (16):
KLHL10, TACR1, PRMT6, SKP2, SPACA1, IL13RA2, CPA5, TBC1D22A, CCKBR, CD79B, CDC50B, MAS1, TRHDE, ANTXR1, HLA-DPA1, SLC2A12
